# Knl1/Spc105 complex

Organism: Saccharomyces cerevisiae S288C
Source: Gene Ontology annotations
Aspect: cellular component
Evidence codes: IDA direct assay; ISS sequence or structural similarity

A kinetochore subcomplex that binds to centromeric chromatin and forms part of the outer kinetochore. It is involved in kinetochore-microtubule binding, recruiting microtubule binding outer kinetochore subunits. It is essential for kinetochore binding by components of the spindle assembly checkpoint. In humans, budding and fission yeast, it consists of KNL1/ZWINT, Spc105p/Kre28p and Spc7/Sos1, members of the Panther PTHR28260 and PTHR37329 families, respectively.

Genes annotated directly (2):
- KRE28 (Kre28p): part of, IDA PMID:14565975; IDA PMID:19893618; ISS
- SPC105 (kinetochore-microtubule binding complex subunit SPC105): part of, IDA PMID:14565975; IDA PMID:19893618; ISS

Identifier: GO:0180019
Synonyms: KNL-1 complex; KNL1 complex; Spc105 complex; Spc105p/Kre28p complex
Parent terms: is a protein-containing complex; part of outer kinetochore
